KIAA1191
Homo sapiens, miEAA, miRTarBase mature

microRNAs (69):
hsa-miR-106a-5p, hsa-miR-106b-5p, hsa-miR-1250-3p, hsa-miR-1255a, hsa-miR-1255b-5p, hsa-miR-128-3p, hsa-miR-1285-5p, hsa-miR-1304-3p, hsa-miR-130a-3p, hsa-miR-130b-3p, hsa-miR-134-3p, hsa-miR-142-3p, hsa-miR-153-3p, hsa-miR-153-5p, hsa-miR-154-5p, hsa-miR-17-5p, hsa-miR-20a-5p, hsa-miR-20b-5p, hsa-miR-216a-3p, hsa-miR-2467-5p, hsa-miR-301a-3p, hsa-miR-301b-3p, hsa-miR-3160-5p, hsa-miR-3188, hsa-miR-3194-3p,
hsa-miR-3609, hsa-miR-3666, hsa-miR-3681-3p, hsa-miR-3688-5p, hsa-miR-375-3p, hsa-miR-3920, hsa-miR-3975, hsa-miR-4255, hsa-miR-4295, hsa-miR-4469, hsa-miR-448, hsa-miR-454-3p, hsa-miR-4672, hsa-miR-4684-3p, hsa-miR-4696, hsa-miR-4709-3p, hsa-miR-4796-3p, hsa-miR-4797-3p, hsa-miR-485-5p, hsa-miR-511-3p, hsa-miR-5187-5p, hsa-miR-519a-3p, hsa-miR-519b-3p, hsa-miR-519c-3p, hsa-miR-519d-3p,
hsa-miR-526b-3p, hsa-miR-539-5p, hsa-miR-545-5p, hsa-miR-548ah-5p, hsa-miR-583, hsa-miR-615-3p, hsa-miR-6728-3p, hsa-miR-6757-5p, hsa-miR-6768-5p, hsa-miR-6815-3p, hsa-miR-6815-5p, hsa-miR-6865-5p, hsa-miR-6884-5p, hsa-miR-7114-5p, hsa-miR-760, hsa-miR-7855-5p, hsa-miR-8068, hsa-miR-891a-3p, hsa-miR-93-5p
